Organism: Mus musculus
Source: miEAA, GO Annotations indirect mature

microRNAs (29):
mmu-miR-181b-5p, mmu-miR-138-5p, mmu-miR-363-5p, mmu-miR-3089-5p, mmu-miR-709, mmu-miR-129-2-3p, mmu-miR-3087-3p, mmu-miR-126a-3p, mmu-miR-5101, mmu-miR-3064-5p, mmu-miR-5119, mmu-miR-3106-5p, mmu-miR-3470b, mmu-miR-298-5p, mmu-miR-335-3p, mmu-miR-292a-5p, mmu-miR-3082-5p, mmu-miR-1195, mmu-miR-1199-5p, mmu-miR-706, mmu-miR-24-3p, mmu-miR-129-1-3p, mmu-miR-3085-3p, mmu-miR-290a-5p, mmu-miR-491-5p,
mmu-miR-5135, mmu-miR-1896, mmu-miR-301b-3p, mmu-miR-546

microRNA set: regulation of type B pancreatic cell proliferation (GO:0061469)
